Organism: Drosophila melanogaster
Source: Alliance of Genome Resources disease annotations
Evidence codes: IEA electronic annotation

Associated genes (2):
- Acer (Angiotensin-converting enzyme-related): implicated via orthology, IEA based on ACE2 (Hsa)
- Ance-3 (Ance-3): implicated via orthology, IEA based on ACE2 (Hsa)

Disease: retinitis
Inflammation of the RETINA. It is rarely limited to the retina, but is commonly associated with diseases of the choroid (CHORIORETINITIS) and of the OPTIC DISK (neuroretinitis).
Identifier: DOID:3612
Parent terms: is a retinal disease
